Organism: Schizosaccharomyces pombe
Source: Gene Ontology annotations
Aspect: biological process
Evidence codes: IEA electronic annotation

Genes annotated directly (1):
- erg7 (lanosterol synthase Erg7): involved in, IEA

GO term: triterpenoid biosynthetic process
The chemical reactions and pathways resulting in the formation of triterpenoid compounds, terpenoids with six isoprene units.
Identifier: GO:0016104
Synonyms: triterpenoid anabolism; triterpenoid biosynthesis; triterpenoid formation; triterpenoid synthesis
Parent terms: is a triterpenoid metabolic process; is a terpenoid biosynthetic process
